Status epilepticus
Homo sapiens, Enrichr library Rare Diseases AutoRIF ARCHS4 Predictions

Set type: genes associated with a disease
Resource: https://amp.pharm.mssm.edu/geneshot/

Genes (200):
ATP2B2, DNM1, RAPGEF4, RIMS3, LILRB4, KCNH3, SNAP25, PILRA, LILRB2, GRINA, NRGN, MTURN, GNAO1, PAQR6, ATP2B3, PHYHIP, HCN2, RAB3A, ADGRB2, SCN2B, GPR84, SPRYD3, KCNT1, CTSZ, NCS1,
DNAJB2, SNPH, CAMK2B, FBXL16, VSIG4, NINJ1, KIF1A, OLFM1, ZNF365, MAPK8IP1, GPRC5B, KIAA0930, SIGLEC1, PACSIN1, SNCB, SPTBN4, SLC25A18, ARL8A, HPCA, BSN, RP5-1187M17.10, SLC6A17, SLC43A2, LGI3, NDRG4,
LMTK1, SEMA6B, PSD, SLC8A2, MBP, EPB41L3, SQOR, KIF5A, ABCA2, PHF24, ABR, ATP6V1B2, CHRM1, SYP, BRSK1, CAMTA2, DAGLA, GABRA1, KCNS1, NDRG2, STX1B, DIRAS2, CST3, AGAP3, SLC12A5,
CHN1, IDS, DLGAP1, CLIP2, IGSF8, PTGDS, CEND1, MAPRE3, SLC6A7, AIFM3, NAPB, SNAP91, PLEKHM2, THRA, RASGRF1, PLAUR, STXBP1, SLC17A7, SPHK1, CAMKK2, HPCAL4, GRN, SLC6A1, ITPK1, PLD3,
PNMA8B, RASSF4, SYN1, RUNDC3A, VSNL1, GRIN1, ARHGEF11, UNC13A, AGAP2, DLG4, ASPNAT, SLC15A3, KIAA0513, SYNGR1, MMP9, CADM3, SEPTIN5, SV2B, CALM3, LYNX1, SCN1B, KCNJ4, CABP1, CAMK2A, PPP2R2C,
PDE4A, FCGRT, ARHGEF10L, NCDN, B3GAT1, PPP3R1, TPPP, SLC2A6, CPNE6, NAPA, SULT4A1, PFKFB3, MAPK8IP2, STX1A, PLEKHB1, TOM1, ATP6V0A1, KCNA2, GABRD, KCNJ9, C1QC, CPLX1, KCNC1, SLC22A17, SYN2,
VAMP2, CD163, ICAM1, FAIM2, JPH3, PIP5K1C, NGEF, RPH3A, ZFYVE28, TOLLIP, ATP1A3, SYT1, TMEM151B, CHD5, SLC1A2, AK5, TP53INP2, SIRPA, WBP2, CD14, ADAM11, MMP19, KCNJ10, MAP1A, CALM1,
PDZD4, PCDHGC5, STAB1, DNAJC6, TEF, FAM163B, PRKAR1B, GABBR1, CTSB, C1QA, MAP3K10, NRXN2, YWHAH, AMPD3, PSAP, GAS7, NPTXR, CLSTN3, CA11, CPLX2, SEPTIN4, SLC66A2, RAB6B, SCAMP5, TUBB4A
